Disease: Autosomal recessive cerebellar ataxia due to CWF19L1 deficiency
Species: Homo sapiens
Database: Orphanet rare diseases and associated genes
Description: A rare autosomal recessive cerebellar ataxia characterized by early onset of slowly progressive cerebellar atrophy, clinically manifesting with extremity and truncal ataxia, global developmental delay, intellectual impairment, nystagmus, dysarthria, intention tremor, and pyramidal signs, among others.
Identifier: ORPHA:453521
Parent terms: is a Autosomal recessive congenital cerebellar ataxia; is a Rare syndromic intellectual disability without multiple congenital anomalies/dysmorphic syndrome

Associated genes (1):
- CWF19L1 (CWF19 like cell cycle control factor 1): disease-causing germline mutation(s), PMID:25361784
